Transcription factor: Neu2 (Neuroectoderm-expressed 2)
Species: Drosophila melanogaster
Database: TFLink, small- and large-scale evidence

Targets (9):
Alg3, CenG1A, CG12379, l(2)not2, MagR, mRpS23, Rok, RpS19a, SERCA
